Set: PMC3928651 F2
Species: Homo sapiens
Database: Enrichr library PFOCR Pathways 2023
Study: PMC3928651
Set type: genes read from a pathway figure of a published paper
Resource: https://pfocr.wikipathways.org/

Genes (26):
- KRTCAP2 (keratinocyte associated protein 2)
- STT3A (STT3 oligosaccharyltransferase complex catalytic subunit A)
- ALG13 (ALG13 UDP-N-acetylglucosaminyltransferase subunit)
- DDOST (dolichyl-diphosphooligosaccharide--protein glycosyltransferase non-catalytic subunit)
- PMM2 (phosphomannomutase 2)
- STT3B (STT3 oligosaccharyltransferase complex catalytic subunit B)
- ALG10 (ALG10 alpha-1,2-glucosyltransferase)
- ALG2 (ALG2 alpha-1,3/1,6-mannosyltransferase)
- ALG12 (ALG12 alpha-1,6-mannosyltransferase)
- ALG1 (ALG1 chitobiosyldiphosphodolichol beta-mannosyltransferase)
- ALG10B (ALG10 alpha-1,2-glucosyltransferase B)
- ALG8 (ALG8 alpha-1,3-glucosyltransferase)
- DPM1 (dolichyl-phosphate mannosyltransferase subunit 1, catalytic)
- DAD1 (defender against cell death 1)
- TUSC3 (tumor suppressor candidate 3)
- MPI (mannose phosphate isomerase)
- DPM3 (dolichyl-phosphate mannosyltransferase subunit 3, regulatory)
- GMPPB (GDP-mannose pyrophosphorylase B)
- ALG14 (ALG14 UDP-N-acetylglucosaminyltransferase subunit)
- GMPPA (GDP-mannose pyrophosphorylase A)
- ALG11 (ALG11 alpha-1,2-mannosyltransferase)
- ALG9 (ALG9 alpha-1,2-mannosyltransferase)
- ALG3 (ALG3 alpha-1,3- mannosyltransferase)
- MAGT1 (magnesium transporter 1)
- RFT1 (RFT1 glycolipid translocator homolog)
- DPM2 (dolichyl-phosphate mannosyltransferase subunit 2, regulatory)
